Kinome_1054
Homo sapiens, Probes & Drugs

Targets (105):
- ACVR1 (activin A receptor type 1): biochemical pActivity 6.0
- AKT1 (AKT serine/threonine kinase 1): biochemical pActivity 5.2
- AKT3 (AKT serine/threonine kinase 3): biochemical pActivity 5.9
- AURKA (aurora kinase A): biochemical pActivity 6.4
- AURKB (aurora kinase B): biochemical pActivity 6.7
- BLK (BLK proto-oncogene, Src family tyrosine kinase): biochemical pActivity 5.9
- BRSK1 (BR serine/threonine kinase 1): biochemical pActivity 5.9
- CAMK1D (calcium/calmodulin dependent protein kinase ID): biochemical pActivity 6.6
- CAMK2A (calcium/calmodulin dependent protein kinase II alpha): biochemical pActivity 6.4
- CAMK2B (calcium/calmodulin dependent protein kinase II beta): biochemical pActivity 5.9
- CAMK2D (calcium/calmodulin dependent protein kinase II delta): biochemical pActivity 6.1
- CAMK2G (calcium/calmodulin dependent protein kinase II gamma): biochemical pActivity 6.5
- CDC42BPA (CDC42 binding protein kinase alpha): biochemical pActivity 5.2
- CDC7 (cell division cycle 7): biochemical pActivity 8.9
- CDK1 (cyclin dependent kinase 1): biochemical pActivity 7.4
- CDK2 (cyclin dependent kinase 2): biochemical pActivity 7.9
- CDK5 (cyclin dependent kinase 5): biochemical pActivity 7.9
- CDK7 (cyclin dependent kinase 7): biochemical pActivity 6.9
- CDK9 (cyclin dependent kinase 9): biochemical pActivity 6.3
- CHEK1 (checkpoint kinase 1): biochemical pActivity 5.4
- CHEK2 (checkpoint kinase 2): biochemical pActivity 7.3
- CLK2 (CDC like kinase 2): biochemical pActivity 7.2
- CSNK1A1 (casein kinase 1 alpha 1): biochemical pActivity 6.4
- CSNK1D (casein kinase 1 delta): biochemical pActivity 6.0
- CSNK1G1 (casein kinase 1 gamma 1): biochemical pActivity 7.6
- CSNK1G2 (casein kinase 1 gamma 2): biochemical pActivity 8.2
- CSNK1G3 (casein kinase 1 gamma 3): biochemical pActivity 7.1
- CSNK2A1 (casein kinase 2 alpha 1): biochemical pActivity 7.8
- DAPK3 (death associated protein kinase 3): biochemical pActivity 7.5
- DCLK1 (doublecortin like kinase 1): biochemical pActivity 5.3
- DYRK1A (dual specificity tyrosine phosphorylation regulated kinase 1A): biochemical pActivity 7.0
- DYRK1B (dual specificity tyrosine phosphorylation regulated kinase 1B): biochemical pActivity 7.8
- DYRK3 (dual specificity tyrosine phosphorylation regulated kinase 3): biochemical pActivity 6.2
- DYRK4 (dual specificity tyrosine phosphorylation regulated kinase 4): biochemical pActivity 5.2
- FER (FER tyrosine kinase): biochemical pActivity 6.6
- FGFR1 (fibroblast growth factor receptor 1): biochemical pActivity 6.3
- FGFR3 (fibroblast growth factor receptor 3): biochemical pActivity 6.8
- FLT1 (fms related receptor tyrosine kinase 1): biochemical pActivity 6.7
- FLT4 (fms related receptor tyrosine kinase 4): biochemical pActivity 6.7
- FRK (fyn related Src family tyrosine kinase): biochemical pActivity 7.1
- FYN (FYN proto-oncogene, Src family tyrosine kinase): biochemical pActivity 6.6
- GRK5 (G protein-coupled receptor kinase 5): biochemical pActivity 6.4
- HIPK2 (homeodomain interacting protein kinase 2): biochemical pActivity 7.6
- HIPK4 (homeodomain interacting protein kinase 4): biochemical pActivity 6.0
- IKBKE (inhibitor of nuclear factor kappa B kinase subunit epsilon): biochemical pActivity 6.7
- INSR (insulin receptor): biochemical pActivity 5.9
- IRAK4 (interleukin 1 receptor associated kinase 4): biochemical pActivity 5.6
- JAK2 (Janus kinase 2): biochemical pActivity 6.9
- JAK3 (Janus kinase 3): biochemical pActivity 6.0
- KDR (kinase insert domain receptor): biochemical pActivity 6.4
- LCK (LCK proto-oncogene, Src family tyrosine kinase): biochemical pActivity 5.6
- LRRK2 (leucine rich repeat kinase 2): biochemical pActivity 6.3
- LYN (LYN proto-oncogene, Src family tyrosine kinase): biochemical pActivity 6.3
- MAP2K1 (mitogen-activated protein kinase kinase 1): biochemical pActivity 5.9
- MAP3K20 (mitogen-activated protein kinase kinase kinase 20): biochemical pActivity 5.1
- MAP4K2 (mitogen-activated protein kinase kinase kinase kinase 2): biochemical pActivity 6.4
- MAP4K4 (mitogen-activated protein kinase kinase kinase kinase 4): biochemical pActivity 6.3
- MAP4K5 (mitogen-activated protein kinase kinase kinase kinase 5): biochemical pActivity 6.3
- MAPK1 (mitogen-activated protein kinase 1): biochemical pActivity 7.0
- MAPK12 (mitogen-activated protein kinase 12): biochemical pActivity 6.2
- MAPK13 (mitogen-activated protein kinase 13): biochemical pActivity 6.3
- MAPK8 (mitogen-activated protein kinase 8): biochemical pActivity 6.2
- MAPK9 (mitogen-activated protein kinase 9): biochemical pActivity 6.6
- MAPKAPK2 (MAPK activated protein kinase 2): biochemical pActivity 5.7
- MAPKAPK5 (MAPK activated protein kinase 5): biochemical pActivity 5.9
- MARK3 (microtubule affinity regulating kinase 3): biochemical pActivity 7.2
- MELK (maternal embryonic leucine zipper kinase): biochemical pActivity 6.4
- MINK1 (misshapen like kinase 1): biochemical pActivity 6.6
- MKNK2 (MAPK interacting serine/threonine kinase 2): biochemical pActivity 5.5
- MST1R (macrophage stimulating 1 receptor): biochemical pActivity 6.1
- NEK2 (NIMA related kinase 2): biochemical pActivity 5.2
- NEK4 (NIMA related kinase 4): biochemical pActivity 6.0
- NTRK1 (neurotrophic receptor tyrosine kinase 1): biochemical pActivity 5.8
- NTRK3 (neurotrophic receptor tyrosine kinase 3): biochemical pActivity 7.1
- PAK4 (p21 (RAC1) activated kinase 4): biochemical pActivity 6.3
- PDPK1 (3-phosphoinositide dependent protein kinase 1): biochemical pActivity 6.0
- PHKG2 (phosphorylase kinase catalytic subunit gamma 2): biochemical pActivity 6.5
- PIM3 (Pim-3 proto-oncogene, serine/threonine kinase): biochemical pActivity 5.9
- PKN2 (protein kinase N2): biochemical pActivity 6.3
- PLK4 (polo like kinase 4): biochemical pActivity 7.1
- PRKAA1 (protein kinase AMP-activated catalytic subunit alpha 1): biochemical pActivity 7.2
- PRKACA (protein kinase cAMP-activated catalytic subunit alpha): biochemical pActivity 6.3
- PRKCD (protein kinase C delta): biochemical pActivity 5.5
- PRKCG (protein kinase C gamma): biochemical pActivity 6.9
- PRKCI (protein kinase C iota): biochemical pActivity 5.4
- PRKD2 (protein kinase D2): biochemical pActivity 5.7
- PRKD3 (protein kinase D3): biochemical pActivity 5.8
- PRKG1 (protein kinase cGMP-dependent 1): biochemical pActivity 6.2
- PRKX (protein kinase cAMP-dependent X-linked catalytic subunit): biochemical pActivity 7.3
- RET (ret proto-oncogene): biochemical pActivity 6.9
- ROCK1 (Rho associated coiled-coil containing protein kinase 1): biochemical pActivity 5.9
- ROCK2 (Rho associated coiled-coil containing protein kinase 2): biochemical pActivity 6.1
- RPS6KA3 (ribosomal protein S6 kinase A3): biochemical pActivity 5.9
- RPS6KB1 (ribosomal protein S6 kinase B1): biochemical pActivity 7.0
- SGK2 (serum/glucocorticoid regulated kinase 2): biochemical pActivity 6.0
- SLK (STE20 like kinase): biochemical pActivity 5.7
- SRC (SRC proto-oncogene, non-receptor tyrosine kinase): biochemical pActivity 6.5
- SRPK1 (SRSF protein kinase 1): biochemical pActivity 5.8
- STK17A (serine/threonine kinase 17a): biochemical pActivity 7.3
- STK3 (serine/threonine kinase 3): biochemical pActivity 6.1
- SYK (spleen associated tyrosine kinase): biochemical pActivity 7.7
- TAOK1 (TAO kinase 1): biochemical pActivity 5.3
- TBK1 (TANK binding kinase 1): biochemical pActivity 7.6
- TSSK2 (testis specific serine kinase 2): biochemical pActivity 7.1
- TYK2 (tyrosine kinase 2): biochemical pActivity 7.7
